# GATA2 (GATA binding protein 2) (part 6 of 7)

Organism: Homo sapiens
Source: UniBind robust binding sites
Method: ChIP-seq peaks with a well-placed motif match, within 1000 bases of a transcription start site; from most of the collection's experiments

Genes with a site, most supported first, continued:
NRXN3-AS2, AC022469.2, AF123462.1, CEP128, GTF2A1, GTF2A1-AS1, AL136501.1, ENSG00000258752, FOXN3-AS1, TDP1, LINC00642, AL135818.1, PPP4R3A, FBLN5, TRIP11, LINC02833, LINC02287, UBR7, GON7, UNC79, SERPINA5, LINC02279, SYNE3-AS1, BDKRB2, ENSG00000258691,
AK7, PAPOLA, LOC105370645, AL158800.1, LINC01550, ENSG00000278990, MIR151B, ENSG00000258504, LINC00523, RTL1, LOC124903417, LOC124903420, MIR654, MIR300, MIR376B, MIR376A2, MIR376A1, MIR539, MIR544A, MIR889, ENSG00000223403, LINC02285, LOC124903386, ANKRD9, MIR4309,
RCOR1, LBHD2, TNFAIP2, ENSG00000259717, ENSG00000289917, ENSG00000270705, AL161669.3, RAP2CP1, EIF5, ENSG00000291313, RPSAP5, LINC02691, C14orf180, ENSG00000279140, BRF1, IGHD2-15, IGHVIII-2-1, IGHV1-3, IGHV1-18, IGHV3-30-2, NIPA2, ENSG00000212528, RNA5SP390, LINC02346, AC021979.2,
ENSG00000291258, APBA2, NSMCE3, ENSG00000259300, AC102941.1, ENSG00000271333, WHAMMP4, RNU6-466P, MTMR10, LINC02352, LOC105370759, ENSG00000288726, AC079203.2, ENSG00000280396, ENSG00000289289, ANP32AP1, HNRNPA1P45, AC021351.1, MEIS2, ENSG00000288808, AC078909.2, RPS15P8, ENSG00000259434, TMCO5A, AC113146.1,
ENSG00000259269, FSIP1, LOC105370941, EIF2AK4, SRP14, SRP14-DT, IVD, CHST14, LOC105376713, NDUFAF1, RTF1, ITPKA, MGA, MIR626, JMJD7-PLA2G4B, JMJD7, AC020659.2, TMEM87A, ENSG00000258461, HAUS2, MAPDA, LCMT2, SERINC4, HYPK, EIF3J-DT,
DUOXA1, ENSG00000259338, LOC124900370, ENSG00000279014, COXFA4L3, LOC124900371, AC073941.1, SEMA6D, LOC124900354, ENSG00000259572, ENSG00000287439, SLC12A1, CTXN2, ENSG00000259235, AC022467.1, EID1, ENSG00000259500, DTWD1, FAM227B, ATP8B4, GABPB1, ENSG00000244879, GABPB1-IT1, RNA5SP395, AC084756.1,
ENSG00000279665, AC020891.2, GLDN, ENSG00000289025, AC023906.2, RPS13P8, ENSG00000259712, PIGB, PIGBOS1, AC018926.1, CCPG1, DNAAF4, DNAAF4-CCPG1, PYGO1, ENSG00000285805, RFX7, AC068726.1, HMGB1P33, ENSG00000261823, AC090518.1, TCF12, HNRNPA3P11, ENSG00000286897, MINDY2, MINDY2-DT,
MIR2116, BNIP2, AC107905.1, ENSG00000259675, ENSG00000259466, C2CD4B, ENSG00000259557, TLN2-AS2, TLN2, ENSG00000259370, MIR422A, CIAO2A, PPIB, CSNK1G1, AC069368.2, RASL12, KBTBD13, RNU5A-1, RNU6-19P, SNAPC5, MIR4512, ENSG00000259347, SKOR1-AS1, FEM1B, CORO2B,
ENSG00000271232, NOX5, TLE3, RNU6-745P, AC064799.2, MYO9A, BBS4, HIGD2B, ADPGK-AS1, ISLR2, ISLR2-AS1, ENSG00000260103, AC012435.3, CYP1A1, MPI, COMMD4, ENSG00000260274, SIN3A, PTPN9, IMP3, AC105020.6, LOC101929408, ENSG00000261232, HMG20A, PEAK1,
AC104758.2, IREB2, CHRNB4, ENSG00000290426, MORF4L1, ANKRD34C, ANKRD34C-AS1, BCL2A1, LOC100420205, ABHD17C, MESD, TLNRD1, ENSG00000277782, ENSG00000259692, AC026956.2, EFL1, ENSG00000278202, CPEB1-AS1, ENSG00000259315, ENSG00000279758, RAMAC, BNC1, UBE2Q2P1, LINC00933, ENSG00000291028,
PDE8A, ENSG00000291212, ENSG00000259375, LINC01586, POLGARF, KIF7, WDR93, PEX11A, MESP1, AP3S2, ENSG00000259273, ENSG00000225193, CRTC3, LINC01585, LOC105370969, MAN2A2, ENSG00000258384, SLCO3A1, AC091544.7, ENSG00000272298, ENSG00000288872, ENSG00000258627, AC009432.1, ENSG00000280048, ENSG00000251209,
ENSG00000259266, ENSG00000259320, ENSG00000259430, CERS3, ENSG00000259755, LINC02348, WASH3P, Z69720.1, HBZ, AXIN1, PGAP6, RPL23AP5, CAPN15, ENSG00000277142, RHBDL1, JMJD8, ANTKMT, CIAO3, CACNA1H, UBE2I, PERCC1, TELO2, ENSG00000280062, ENSG00000261732, JPT2,
HAGH, FAHD1, MEIOB, TBL3, ENSG00000277602, AC005606.1, ZNF598, MLST8, ECI1, RNPS1, ENSG00000260778, ENSG00000215154, LOC652276, PRSS33, AC004233.1, AC004233.2, ENSG00000289281, AC108134.3, ENSG00000263212, IFT38, SLX4, LOC105371062, TFAP4, SEC14L5, C16orf89,
ENSG00000260289, RN7SL743P, ABAT, USP7, HAPSTR1, ATF7IP2, ENSG00000280153, MIR548H2, ENSG00000262420, RSL1D1, ENSG00000263307, AC010401.2, AC136443.3, MIR3179-1, AC138932.5, AC026401.1, AC130651.1, CEP20, ENSG00000259929, ENSG00000261759, VPS35L, ACSM1, REXO5, ANKS4B, LOC105371123,
CRYM, ENSG00000283421, SMG1P3, ENSG00000291073, ENSG00000258186, RRN3P1, PDZD9, LOC124903667, ENSG00000260247, ENSG00000261723, PLK1, MIR1273H, LINC02191, KATNIP, GTF3C1, LOC100128079, SBK1, LOC124903670, APOBR, CLN3, SGF29, AC020765.2, NFATC2IP, ENSG00000291188, ENSG00000284685,
AC009093.4, ENSG00000205534, ENSG00000279583, C16orf54, PRRT2, ENSG00000238045, ENSG00000280893, SEZ6L2, ASPHD1, ALDOA, AC093512.1, PPP4C, CORO1A, ENSG00000261416, SMG1P5, ZNF747-DT, ENSG00000261459, PRR14, FBRS, FBXL19, FBXL19-AS1, VKORC1, ENSG00000255439, FUS, VN1R65P,
ENSG00000261475, C1QL1P1, LOC100421259, ENSG00000280376, ENSG00000261725, GPT2, ENSG00000261369, EIF4BP5, ENSG00000260450, ENSG00000260347, CNEP1R1, CYLD-AS2, SALL1, LOC105371256, CHD9NB, MPHOSPH10P1, RBL2, AC007496.2, ENSG00000280392, AC007496.1, AC007347.1, AC109462.1, RPL31P56, MMP2, GNAO1-DT,
MT1M, MT1JP, ENSG00000259923, NUP93-DT, RPS24P17, NLRC5, CFAP69P1, ENSG00000279019, CIAPIN1, COQ9, KIFC3, CFAP20, ENSG00000260927, GINS3, AC009118.2, RNU6-103P, ENSG00000260068, CMTM2, AC018557.3, DYNC1LI2, DYNC1LI2-DT, AC044802.2, PHAF1, MATCAP1, LRRC36,
KCTD19, ATP6V0D1, ATP6V0D1-DT, CENPT, ENSG00000262962, NFATC3, PDF, ENSG00000260371, HYDIN, ZNF23, ENSG00000261611, TAT, PHLPP2, DHX38, TXNL4B, PMFBP1, AC004943.1, AC116667.1, ENSG00000279420, AC009120.5, AC009053.2, PDPR2P, MLKL, FA2H, LDHD,
AC009163.4, GABARAPL2, AC010528.1, ENSG00000278862, LINC01229, MAFTRR, ENSG00000260706, ENSG00000259867, ENSG00000260213, ENSG00000280182, RN7SKP190, AC009063.1, ENSG00000260932, HSDL1, DNAAF1, RN7SL381P, GINS2, ZCCHC14, ZCCHC14-DT, KLHDC4, ENSG00000260443, ENSG00000260420, RNF166, ENSG00000205018, AC092120.1,
RNU6-430P, RPL13, ENSG00000200084, CHMP1A, SPATA33, ZNF276, ENSG00000280136, ENSG00000262434, YWHAE, SLC43A2, AC090617.2, LOC101927839, ENSG00000278941, SRR, SGSM2, RAP1GAP2, RAP1GAP2-AS1, OR1R1, OR3A2, ASPA, TRPV3, HASPIN, ANKFY1, RN7SL774P, AC127521.1,
MYBBP1A, CXCL16, PLD2, MINK1, CHRNE, AC004148.1, SMIM48, TXNDC17, KIAA0753, LOC122526780, MED31, C17orf100, SLC13A5, BCL6B, SLC16A13, ASGR2, CLDN7, ENSG00000262302, NLGN2, TMEM256, ENSG00000262481, CHRNB1, ZBTB4, ENSG00000181222, CD68,
ENSG00000288748, ENSG00000288929, GUCY2D, ENSG00000279174, SLC25A35, RPL26, ENSG00000263809, ENSG00000288750, CCDC42, MFSD6L, USP43, AC118755.2, AC118755.1, GLP2R, GSG1L2, AC002347.2, ENSG00000264176, RPL21P122, LINC00670, AC005224.1, CDRT4, ENSG00000251537, AC005324.5, ENSG00000237057, MIR1288,
USP32P1, ENSG00000225442, PLD6, COPS3, ENSG00000280198, DRG2, EVPLL, LGALS9C, TVP23B, ENSG00000265185, AC007952.4, SNORD3D, ENSG00000263934, AC115989.1, TMEM11, TMEM11-DT, PDLIM1P2, ENSG00000274748, AC129926.2, WSB1, MIR4522, LINC03146, KSR1, NOS2, AC005697.3,
NLK, AC061975.8, AC061975.7, AC061975.1, ENSG00000264029, TNFAIP1, IFT20, SLC46A1, SPAG5, ENSG00000227543, BLTP2, SUPT6H, SDF2, RPL23A, AC024267.3, DHRS13, LOC101927018, AC024267.5, ENSG00000263781, TP53I13, ENSG00000290082, SLC6A4, BLMH, ENSG00000279337, TEFM,
MIR4733HG, MIR4733, ENSG00000265118, ENSG00000278977, MIR365BHG, C17orf75, ZNF207, MIR632, MYO1D, TMEM98, SPACA3, AC011824.1, ENSG00000263435, TLK2P1, ASIC2, ENSG00000265356, RAD51D, SLFN11, AC060766.4, SLFN12L, AC015911.2, ENSG00000242660, PEX12, TAF15, AC015849.2,
CCL5, RN7SL301P, LOC101927369, CCL4L2, ZNHIT3, ACACA, ENSG00000275839, AC243571.2, DDX52, YWHAEP7, MRPL45, SOCS7, EPOP, RNA5SP440, CWC25, MIR4727, ENSG00000244086, LASP1, LASP1NB, CACNB1, ENSG00000264663, CASC3, CDC6, RARA, ENSG00000287644,
KRT222, ENSG00000264058, ENSG00000291165, KRTAP3-1, KRTAP1-5, KRTAP2-3, KRTAP4-6, KRT34, KRT32, RNU2-32P, KRT42P, EIF1, KLHL11, RAB5C, ENSG00000267261, ENSG00000267658, ENSG00000280295, NAGLU, HSD17B1-AS1, MLX, ENSG00000267765, VPS25, RPL27, VAT1, ENSG00000267681,
ENSG00000267340, TMEM106A, LOC124904138, RNU6-406P, MIR2117HG, MIR2117, LINC02594, ASB16, ENSG00000267750, MEIOC, RN7SL819P, GJC1, NMT1, MAP3K14, RNA5SP443, ARHGAP27, CRHR1, KANSL1, KANSL1-AS1, RPS7P11, GOSR2, ENSG00000261886, ENSG00000262633, CDC27, AC068234.3,
OSBPL7, AC018521.6, AC018521.4, NFE2L1, NFE2L1-DT, HOXB4, AC091179.1, UBE2Z, ENSG00000248278, RNU6-826P, AC091180.5, AC091180.3, TAC4, ENSG00000249176, AC009720.1, AC015909.4, AC021491.3, SPAG9, UTP18, LINC01982, ENSG00000263252, LOC101927389, RNU6-1158P, AC004584.3, ENSG00000280028,
ENSG00000280233, ENSG00000266561, PPM1E, SMG8, ENSG00000278863, DHX40, RNU6-450P, ENSG00000241913, ENSG00000280852, LOC100996660, AC025048.7, CHCT1, BCAS3, AC005746.1, RNU7-52P, AC005828.2, TACO1, LIMD2, ENSG00000279369, TCAM1P, CEP95, ARHGAP27P1-BPTFP1-KPNA2P3, MIR6080, LRRC37A3, RGS9,
ENSG00000266473, AC007448.5, ENSG00000279361, ARSG, ENSG00000283376, ABCA9, ENSG00000228639, ENSG00000266501, SDK2-AS1, AC125421.2, TTYH2, MGC16275, GPRC5C, ENSG00000236770, NAT9, SLC38A12, MRPL58, NT5C, ENSG00000279035, JPT1, SLC25A19, RECQL5, SAP30BP, UNK, MIR4738,
MRPL38, FBF1, AC087289.4, SRP68, ENSG00000267376, RNF157, ST6GALNAC2, MXRA7, ENSG00000274051, MFSD11, SRSF2, MIR636, MGAT5B, AC068594.1, LOC400622, SOCS3, SOCS3-DT, SCAT1, USP36, ENSG00000289689, GAA, EIF4A3, RNF213-AS1, PVALEF, TMEM105,
RENO1, AC110285.2, TSPAN10, CCDC137, OXLD1, AC139530.1, ENSG00000262660, MRPL12, AC145207.2, ENSG00000263585, CCDC57, AC130371.1, QTGAL, METRNL, ROCK1P1, ENOSF1, RNU1-109P, ENSG00000264150, SMCHD1, ENSG00000266373, RNU6-831P, DLGAP1-AS3, ZBTB14, MIR4317, LINC01387,
LRRC30, AP000864.1, ENSG00000265257, ENSG00000288939, RALBP1, AP005432.2, AP001381.1, PPP4R1, ZNF415P1, AP005271.1, AP001099.1, LINC01255, GNAL, AP005137.2, MPPE1, AP001269.4, ENSG00000266955, AP005264.1, TUBB6, AFG3L2, CEP76, SEH1L, RNMT, MIMS1, MC5R,
ROCK1, AC015878.2, GREB1L, MIB1, ENSG00000264289, RNU6-702P, RIOK3, TTC39C-AS1, AC090772.1, AC018697.1, ENSG00000264345, SS18, TAF4B, CDH2-AS1, TRAPPC8, AC009831.1, AC011815.2, ENSG00000279074, INO80C, ENSG00000267140, ENSG00000289891, ENSG00000267797, MIR3929, LOC124904288, AC087683.3,
KRT8P5, ENSG00000267101, AC021517.2, ST8SIA5-DT, AC102797.1, ENSG00000279367, ENSG00000286583, ENSG00000266984, ENSG00000278983, ENSG00000279629, ENSG00000266905, DYM, SNORD58A, RPL17-C18orf32, RNA5SP457, RN7SL310P, MBD1, MAPK4, POLI, ENSG00000277324, MIR4529, RPL21P126, AC027584.1, AC012301.2, ST8SIA3,
MIR3591, MIR122, AC104365.3, AC016229.1, AC010776.3, AC105094.1, RELCH, PIGN, AC027514.1, ZCCHC2, VPS4B, SERPINB7, LINC00305, LINC01538, AC068112.1, AC090337.2, AC026585.1, ENSG00000264845, ENSG00000279221, ENSG00000266304, ENSG00000278971, AC091646.1, LOC100421257, ENSG00000265352, NETO1,
ENSG00000263958, FBXO15, ENSG00000235297, AC009704.3, CNDP2, ZNF407-AS1, AC021506.1, ENSG00000266256, ATP9B, CTDP1, CTDP1-DT, AC068473.5, FSTL3, MISP, ABCA7, C19orf25, UQCR11, ENSG00000267059, RNU6-1223P, AC012615.1, ADAT3, SCAMP4, MKNK2, AP3D1, GADD45B,
ZNF77, TEKTIP1, TJP3, MRPL54, DAPK3, EEF2, PIAS4, TMIGD2, UBXN6, HDGFL2, AC011498.1, FEM1A, AC005523.1, MIR4747, MICOS13, VMAC, RFX2, ENSG00000280394, GTF2F1, ENSG00000214347, MIR6790, MIR6791, ZNF557, MBD3L3, INSR,
PEX11G, ZNF358, MCOLN1, CAMSAP3, PCP2, MCEMP1, SNAPC2, ENSG00000267332, ZNF317, AC011451.1, LOC105372268, ZNF561-AS1, ZNF562, ENSG00000224689, PPAN, PPAN-P2RY11, S1PR2, ICAM1, TYK2, KRI1, MIR199A1, TMED1, C19orf38, YIPF2, TIMM29,
TSPAN16, AC011472.3, ENSG00000267174, SWSAP1, AC024575.1, RGL3, ENSG00000249840, ZNF833P, ZNF440, AC008543.4, ZNF439, ZNF700, ENSG00000267179, RNA5SP465, ZNF443, ENSG00000268870, ZNF709, ENSG00000269755, MTND2P40, GET3, AC018761.2, SYCE2, MIR5695, MIR6515, NFIX,
NACC1, AC011446.3, C19orf53, AC008686.1, MIR27A, MIR23A, MIR24-2, MISP3, PRKACA, AC008569.1, PKN1, NDUFB7, OR7C1, OR7A5, AKAP8L, ENSG00000290595, ENSG00000279198, RAB8A, KLF2-DT, NWD1, BABAM1, ENSG00000269307, GTPBP3, AC010463.2, PGLS,
PGLS-DT, NIBAN3, JAK3, PIK3R2, ENSG00000268173, ENSG00000269145, MPV17L2, IQCN, ENSG00000064489, ENSG00000213999, ZNF253, ZNF93, ZNF714, ZNF100, LINC01785, BNIP3P37, ENSG00000269837, VN1R90P, ZNF681, ZNF726, BNIP3P40, ENSG00000267623, AC093074.1, UQCRFS1, UQCRFS1-DT,
C19orf12, ENSG00000289030, CCNE1, ZNF536, AC005597.1, LINC01791, LINC03103, LINC01782, ENSG00000290058, AC008738.3, AC008738.5, LSM14A, FXYD5, HAMP, ENSG00000288731, ENSG00000289246, KMT2B, AC002398.1, WDR62, THAP8, ZNF567, ENSG00000225975, ZNF570, ZNF569, AC008395.1,
SPINT2, C19orf33, TSLIG3C, MAP4K1, LGALS4, RINL, AC011455.6, ACP7, ENSG00000288919, PLD3, C19orf47, SERTAD1, AC010271.2, NUMBL, SNRPA, ENSG00000171570, ENSG00000268797, CYP2S1, AXL, EXOSC5, BCKDHA, AC011497.1, LIPE, PSG8, CEACAMP10,
PHLDB3, ZNF575, RN7SL368P, PLAUR, IRGC, SMG9, ENSG00000270679, ZNF112, ZNF180, NECTIN2, RNU6-611P, GEMIN7, PPP1R37, ENSG00000267348, TRAPPC6A, BLOC1S3, PPP1R13L, FOSB, OPA3, GPR4, EML2, MIR330, EML2-AS1, FBXO46, CCDC61,
IGFL3, IGFL2-AS1, CALM3, GNG8, DACT3, DACT3-AS1, PRKD2, ENSG00000269014, INAFM1, KPTN, ENSG00000268061, SULT2A1, ELSPBP1, CARD8, ODAD1, TMEM143, SEC1P, KCNA7, SNORD33, SNORD35A, SNORD34, COX6CP7, MIR6800, IL4I1, ATF5,
NUP62, SIGLEC16, ASPDH, LRRC4B, C19orf81, SHANK1, CLEC11A, ACP4, KLK13, NKG7, ENSG00000268267, RPL9P33, SPACA6, ENSG00000283285, ZNF350, ZNF578, AC010332.3, ZNF816, ZNF816-ZNF321P, AC010328.1, ZNF765, ZNF331, ENSG00000270347, ENSG00000238150, TFPT,
LENG1, RPS9, AC245052.1, LENG8, LENG8-AS1, LILRA2, ENSG00000215765, KIR3DL3, ENSG00000243494, ENSG00000267507, TNNT1, HSPBP1, BRSK1, ISOC2, ZNF524, FIZ1, EPN1, RN7SKP109, LINC01864, ZNF787, ZSCAN5A, ZSCAN5A-AS1, ZNF548, ENSG00000269533, ZNF549,
ENSG00000268750, ZNF587B, ZNF587, ENSG00000252211, RPS5, MIR4754, SLC27A5, AC012313.9, CHMP2A, UBE2M, MZF1, RPL23AP79, LOC105373352, AC092159.3, AC114808.1, AC144450.1, MYT1L, TRAPPC12, SOX11, ENSG00000224128, AC017053.1, ENSG00000236172, AC092617.1, KIDINS220, AC093904.4,
IAH1, ADAM17, ENSG00000271855, YWHAQ, AC104794.3, ATP6V1C2, PDIA6, FLJ33534, CIMIP5, AC099344.2, LINC00570, GREB1, LPIN1, LOC105373432, LINC00276, LOC124900535, AC104623.1, AC008164.1, ENSG00000237670, VSNL1, AC079148.2, WDR35, WDR35-DT, RHOB, ENSG00000290108,
AC023137.1, AC012065.1, LDAH, LINC02850, ENSG00000228999, LINC01884, AC012506.2, ENSG00000235497, ENSG00000279526, FKBP1B, SF3B6, FAM228B, ENSG00000232963, RNU6-936P, EFR3B, DNMT3A, KCNK3, CENPA, TMEM214, SLC5A6, ATRAID, PPM1G, LINC01460, BABAM2-AS2, AC104695.4,
AC074011.1, SPDYA, AC097724.1, TRMT61B, SNORD53, LCLAT1, ENSG00000278908, XDH, ENSG00000229816, YIPF4, MIR558, TTC27, LINC00486, ENSG00000223951, ENSG00000119812, HEATR5B, GPATCH11, ENSG00000285925, RNU6-1116P, CDC42EP3, CYP1B1, ENSG00000288994, SRSF7, DHX57, MORN2,
RNU6-198P, ENSG00000225900, LOC100419512, LOC101929667, LINC01794, LINC01914, LINC02898, MTA3, ENSG00000226523, ENSG00000286796, ENSG00000252804, THADA, ABCG5, ABCG8, PREPL, CAMKMT, SIX3, SIX3-AS1, AC009236.1, SRBD1, LINC01820, RN7SL817P, MCFD2-AS1, TTC7A, MCFD2,
RPL18AP6, FOXN2, LOC105374593, LOC105369165, PSME4, ACYP2, ENSG00000235937, EML6, ENSG00000227799, MTIF2, AC012358.3, CFAP36, ENSG00000270569, ENSG00000289529, AC007100.1, AC007381.2, RN7SL361P, RPL26P13, PAPOLG, RPL21P33, AHSA2P, USP34, USP34-DT, LOC100422418, LOC107985767,
ENSG00000289855, CCT4, COMMD1, EHBP1, ENSG00000289943, ENSG00000270354, MIR4433B, MIR4433A, AC007389.5, MEIS1, MEIS1-AS2, LINC01797, AC007403.1, LOC101927661, LINC01829, AC023115.1, LINC02831, PLEK, ENSG00000203395, APLF, FBXO48, GKN1, ANTXR1, GFPT1, ANXA4,
ENSG00000235035, ATP6V1B1-AS1, TEX261, LOC105374796, ENSG00000258881, NAGK, AC007881.3, RNU6-105P, DYSF, SPR, SFXN5, DUSP11, RNA5SP97, DGUOK-AS1, TET3, KRT18P26, RNU6-542P, ENSG00000233155, WDR54, ENSG00000159239, C2orf81, RTKN, MRPL53, TTC31, CCDC142,
PCGF1, DOK1, SEMA4F, MRPL19, AC068616.1, ENSG00000227088, LOC100421651, LRRTM1, CTNNA2, AC079896.1, ENSG00000226860, MTND5P27, MTND4P25, RPL37P10, KCMF1, ENSG00000290085, ELMOD3, SH2D6, MAT2A, ST3GAL5, ENSG00000232504, RNF103-CHMP3, AC133644.2, ENSG00000232508, IGKC,
IGKV2-30, ENSG00000288960, ENSG00000233275, ENSG00000224719, ENSG00000236750, STARD7, LOC105373496, ARID5A, KANSL3, ANKRD39, AC092636.1, LOC124900516, TMEM131, CNGA3, AC092675.2, TXNDC9, LINC01104, ENSG00000281162, AC007271.1, SLC67A2, TMEM182, LOC100631243, ENSG00000256637, LINC01102, AC068057.1,
ENSG00000234177, POU3F3, NCK2, ENSG00000226905, AC005040.2, GCC2, AC011753.2, ENSG00000231099, MTLN, ENSG00000236555, CKAP2L, IL1B, ENSG00000289035, ENSG00000231292, DPP10, DPP10-AS1, ENSG00000271667, STEAP3-AS1, PTPN4, TMEM185B, GLI2, CLASP1, NIFK-AS1, CNTNAP5, CNTNAP5-DT,
GYPC, BIN1, RNY4P7, RPL14P6, RAB6C-AS1, SMPD4, MZT2B, AC140481.2, AC093838.1, GRAMD4P8, AC093787.2, RAB3GAP1, UBXN4, LCT-AS1, AC068492.1, SPOPL, ENSG00000228043, ENSG00000277306, AC079584.2, AC009951.5, EPC2, MMADHC, AC023469.2, NMI, ENSG00000283228,
ENSG00000226213, AC061961.1, GALNT5, ERMN, ENSG00000230562, UPP2, RNU6-436P, ENSG00000289488, ENSG00000226878, BAZ2B-AS1, MARCHF7, AC009961.1, LY75, LY75-CD302, RBMS1, ENSG00000279844, LINC01806, SLC4A10, FAP, IFIH1, KCNH7, COBLL1, RNA5SP111, SCN2A, SCN1A,
XIRP2, RN7SL813P, FASTKD1, RNU6-1006P, MYO3B, ENSG00000128692, ERICH2, CYBRD1, ENSG00000278924, ENSG00000225205, ENSG00000230104, LINC01960, ENSG00000226853, CHRNA1, AC010894.3, RNU6-763P, MIR933, AC096649.1, LNPK, HOXD8, HOXD3, HOXD1, HAGLR, MIR7704, ENSG00000279160,
MTX2, MIR1246, RNU6ATAC14P, AC074286.1, MIR6512, PDE11A-AS1, PDE11A, ENSG00000227241, PLEKHA3, ZNF385B, ENSG00000226564, AC068196.1, ITGA4, ENSG00000260742, NUP35, AC021851.2, ENSG00000286980, ENSG00000231646, ENSG00000227227, CALCRL, LINC01090, COL3A1, MYO1B, MYO1B-AS1, AHCYP5,
HECW2, MARS2, LINC01923, AC020718.1, SATB2, SEPHS1P6, SPATS2L, ENSG00000244301, CLK1, RNU6-762P, IMPDH1P10, ICA1L, ENSG00000232994, CYP20A1, ENSG00000289294, AC016903.1, LOC105373845, INO80D, ENSG00000231653, FASTKD2, MDH1B, MIR3130-2, MIR3130-1, AC008269.2, MIR2355,
KLF7, MIR7845, ENSG00000229647, AC083900.1, PLEKHM3, RPL9P14, LOC100533727, IDH1-AS1, PTH2R, AC109824.1, RPE, AC007038.2, CPS1, LANCL1, AC079610.1, SNHG31, AC072062.1, LINC02862, AC012462.2, ENSG00000288791, LINC00607, ENSG00000232970, ENSG00000233581, AC098820.3, DIRC3,
CXCR2, CATIP-AS1, ENSG00000288819, PLCD4, AC009974.2, ENSG00000236445, CFAP65, SGPP2, ACSL3, ENSG00000234193, ENSG00000278083, MRPL44, DOCK10, NYAP2, MFF, MFF-DT, SCYGR10, SLC19A4P, RNA5SP121, PID1, ENSG00000290097, ENSG00000283451, SP110, ENSG00000279964, RNU6-451P,
ENSG00000283202, ITM2C, PSMD1, HIGD2AP1, NUCLEOLIN, COPS7B, DIS3L2, CHRND, INPP5D, RPL17P11, AC097713.3, SH3BP4, GBX2, GBX2-AS1, ACKR3, AC112721.1, MIR6811, LINC02610, AC012485.1, ENSG00000286307, HDAC4, GPR35, AC093585.1, MTERF4, ENSG00000289253,
AC104841.1, RNA5SP122, ENSG00000289556, TRIB3, RSPO4, PSMF1, AL110114.1, LOC100289473, AL117335.1, NOP56, MIR1292, PCED1A, VPS16, OXT, LZTS3, ENSG00000289183, CDC25B, CENPB, MAVS, RPS4XP2, RASSF2, SLC23A2, TMEM230, CHGB, TRMT6,
MCM8, ENSG00000286235, MCM8-AS1, LRRN4, ENSG00000182621, RNU105B, PLCB4, AL354824.1, ENSG00000289505, SNAP25-AS1, MKKS, SLX4IP, ENSG00000230990, ENSG00000271397, SPTLC3, ESF1, NDUFAF5, ENSG00000227563, ENSG00000273998, AL049794.2, RPL7AP13, LOC100286962, SNORD17, KAT14, PET117,
SEC23B, DTD1, SLC24A3-AS1, RIN2, AL121761.1, RALGAPA2, KIZ, RPS15AP1, AL117332.1, RN7SKP140, ENSG00000279447, LINC03125, NXT1, CST9L, CST2, ENSG00000274173, CST7, AL035252.5, ENTPD6, GINS1, ENSG00000226465, HM13-IT1, RNA5SP481, HCK, TM9SF4,
ASXL1, AL034550.1, EFCAB8, ENSG00000214200, PIGU, TP53INP2, MMP24OS, EIF6, GDF5, MIR1289-1, ENSG00000230155, NORAD, DLGAP4-AS1, TGIF2-RAB5IF, SLA2, SAMHD1, LOC100419562, SNHG17, SNORA71A, SNORA60, SNORA71E, RALGAPB, SACK1D, LPIN3, LOC100419859,
SRSF6, ENSG00000288000, GDAP1L1, PKIG, ENSG00000132832, AL118522.1, STK4-DT, RBPJL, SPINT4, SNX21, TP53RK, ENSG00000271784, RNU6-563P, SULF2, AL121888.1, DDX27, ZNFX1, ZFAS1, SNORD12C, ENSG00000274760, ENSG00000277830, ENSG00000283529, ENSG00000290421, B4GALT5, SLC9A8,
PEDS1-UBE2V1, PEDS1, RIPOR3-AS1, ENSG00000228663, DPM1, MOCS3, RPL36P1, TSHZ2, ZNF217, AC006076.1, BCAS1, AL109828.1, AL109806.2, AL133232.1, ANKRD60, CTSZ, ATP5F1E, ENSG00000289837, ZNF831, EDN3, PHACTR3, PPP1R3D, FAM217B, MIR548AG2, ENSG00000289577,
CDH4-AS2, LSM14B, ENSG00000289236, ADRM1, RPS21, RPS21-DT, ENSG00000273812, ENSG00000289634, SLCO4A1, DIDO1, HELZ2, RTEL1, ARFRP1, ZGPAT, ENSG00000273154, ENSG00000268858, UCKL1, MIR6813, OPRL1, RGS19, PCMTD2, ANKRD20A11P, ENSG00000240755, ABCC13, NRIP1,
AJ009632.1, ENSG00000214976, MIR125B2, LINC01549, CXADR, C21orf91, CHODL, NCAM2, LINC00308, LINC01687, ENSG00000219368, AP000474.1, LINC00158, LINC00515, RNGTTP1, AP001442.1, APP, AP001439.1, AP001596.2, AP001599.1, EIF4A1P1, NCSTNP1, AJ006995.1, LOC124905067, CCT8,
AP000240.1, ENSG00000174680, CLDN8, KRTAP23-1, SOD1, ENSG00000234509, ENSG00000230323, MIS18A, RNA5SP490, SYNJ1, PAXBP1-AS1, DONSON, ATP5PO, MIR802, ENSG00000189089, SETD4, ENSG00000236677, ENSG00000230212, VPS26C, AP001412.1, LINC01700, BRWD1, ENSG00000255568, HMGN1, LCA5L,
LINC00323, ENSG00000227702, ZBTB21, ZNF295-AS1, ABCG1, TFF2, AP001628.2, HSF2BP, RRP1B, CSTB, RRP1, ENSG00000288593, TRPM2, LRRC3, LRRC3-DT, ENSG00000289448, SLC19A1, AJ011931.1, SPATC1L, ENSG00000228404, PRMT2, DUXAP8, AC007064.2, AC007326.2, UFD1-AS1,
C22orf39, UFD1, CDC45, SEPTIN5, SEPT5-GP1BB, ENSG00000289946, AC006547.2, AC007663.4, ZNF74, KLHL22, LRRC74B, ENSG00000206145, ENSG00000290799, LOC107985532, YPEL1, AP000553.8, MAPK1, PPM1F, IGLVV-58, AC245060.5, IGLV9-49, ENSG00000253889, PRAME, PRAME-AS, IGLV3-12,
ENSG00000226420, ENSG00000211673, ZDHHC8BP, ENSG00000275609, AP000350.7, CABIN1, GGT5, SNRPD3, GUCD1, GGT1, ENSG00000237601, AL022323.2, CRYBB2P1, SEZ6L, LOC105372971, SRRD, CRYBA4, ENSG00000231369, AL020994.1, PITPNB, TTC28-AS1, ENSG00000277460, RN7SL757P, AP1B1, ENSG00000290778,
ENSG00000278292, ASCC2, OSM, CASTOR1, MORC2, TUG1, RNU6-1128P, PRR14L, DEPDC5, BPIFC, LINC01640, LARGE1-AS1, Z82244.2, Z82244.1, Z95114.4, APOL3, APOL2, NCF4, CSF2RB, C1QTNF6, ENSG00000226233, RAC2, PDXP, RN7SL385P, ENSG00000100101,
NOL12, ANKRD54, EIF3L, POLR2F, C22orf23, CBY1, FAM227A, TOMM22, ENSG00000228274, AL021707.3, AL021707.5, SUN2, DNAL4, NPTXR, LOC107985563, APOBEC3H, ENSG00000226024, AL031590.1, TMA7B, ADSL, ENSG00000284431, SGSM3, MCHR1, ST13, XPNPEP3,
SMIM45, Z99716.1, NDUFA6, NDUFA6-DT, LOC101927344, RRP7A, PARVB, LINC00207, PRR5-ARHGAP8, Z82243.1, MIR1249, KIAA0930, AL008718.2, MIR4762, ENSG00000235347, BX324167.2, WNT7B, TTC38, GTSE1, GTSE1-DT, TRCR1, MIR3667, ENSG00000226954, ZBED4, ALG12,
CRELD2, AL034546.1, MOV10L1, TRABD, AL022328.3, HDAC10, CHKB, CHKB-DT, ARSA, ENSG00000289244, CHL1, ENSG00000224318, CHL1-AS1, CNTN6, AC018814.1, CNTN4, TRNT1, ENSG00000275981, BHLHE40, BHLHE40-AS1, LOC105376944, AC077690.1, LMCD1, ENSG00000227110, THUMPD3,
AC026191.1, RPUSD3, CIDECP1, VHL, ATP2B2, SLC6A1, ATG7, CSTBP1, TAMM41, RN7SL147P, MTCO1P5, TSEN2, RPL32, CHCHD4, TMEM43, XPC, LSM3, RNA5SP124, SLC6A6, GRIP2, AC090952.2, RBSN, ENSG00000289750, COL6A4P1, ENSG00000226427,
HACL1, RN7SL4P, PLCL2, ENSG00000287069, ENSG00000236380, UBE2E2, UBE2E2-DT, C11orf98P3, ENSG00000289130, ENSG00000224237, ENSG00000283563, MTND4LP9, RBMS3-AS1, CNN2P6, THRAP3P1, ENSG00000288926, OSBPL10-AS1, RPL21P40, CMTM8, AC097639.1, CMTM7, DYNC1LI1, CRTAP, UBP1, RFC3P1,
ENSG00000230067, RNU6ATAC4P, AC011816.2, RNU6-1301P, ENSG00000290046, GOLGA4, ITGA9, PLCD1, AC092053.6, ENSG00000287958, AC099332.1, EIF1B, ENTPD3-AS1, RPL14, AC099541.1, ENSG00000252409, TRAK1, ZBTB47, LOC124906232, AC099329.1, ZNF662, POMGNT2, TCAIM, AC104187.1, KIAA1143,
KIF15, SACM1L, ENSG00000230530, LZTFL1, AC099782.2, LRRC2-AS1, ENSG00000288718, LRRC2, MRPL57P3, PTPN23, PTPN23-DT, CDC25A, NME6, UQCRC1, SLC26A6, PRKAR2A, PRKAR2A-AS1, MIR4271, NICN1, ENSG00000283189, DAG1, COX6CP14, MON1A, RBM6, RBM5,
GNAT1, AC096920.1, ENSG00000273356, IQCF6, GNL3, SNORD19, ENSG00000252787, ENSG00000280904, SPCS1, AC097015.1, ENSG00000286353, ENSG00000240777, PDHB, AC116036.2, CFAP20DC-AS1, SNRPB2P1, AC093418.1, ENSG00000244183, PTPRG-AS1, SYNPR-AS1, PSMD6, PRICKLE2-AS1, PRICKLE2-AS3, PRICKLE2, ADAMTS9-AS1,
ADAMTS9-AS2, EOGT, ARL6IP5, RNPC3P1, LOC105377155, GXYLT2, PPP4R2, PDZRN3, PDZRN3-AS1, LINC02050, LINC03214, RNU6-1129P, ENSG00000277746, CGGBP1, C3orf38, GAPDHP50, ENSG00000242911, AC026100.1, GABRR3, GPR15, AC091212.1, LOC124909401, ENSG00000282978, TRMT10C, ENSG00000289629
